GO term: regulation of cardiac muscle contraction
Species: Xenopus laevis
Database: Gene Ontology annotations
Description: Any process that modulates the frequency, rate or extent of cardiac muscle contraction.
Identifier: GO:0055117
Parent terms: is a regulation of striated muscle contraction; is a regulation of heart contraction
Regulates: regulates cardiac muscle contraction
Aspect: biological process
Evidence codes: IEA electronic annotation

Genes annotated directly (3):
- adra1b.S (adrenoceptor alpha 1B S homeolog): acts upstream of or within, IEA
- adra1a.L (adrenoceptor alpha 1A L homeolog): acts upstream of or within, IEA
- adra1a.S (adrenoceptor alpha 1A S homeolog): acts upstream of or within, IEA
